DH domain binding
Macaca mulatta, Gene Ontology annotations

Binding to a DH (Dbl homology) domain of a protein. The DH domain contains three structurally conserved regions separated by more variable regions. It is composed of 11 alpha helices that are folded into a flattened, elongated alpha-helix bundle in which two of the three conserved regions, conserved region 1 (CR1) and conserved region 3 (CR3), are exposed near the centre of one surface. CR1 and CR3, together with a part of alpha-6 and the DH/PH (pleckstrin homology) junction site, constitute the Rho GTPase interacting pocket.

Identifier: GO:0097161
Parent terms: is a protein domain specific binding
Aspect: molecular function
Evidence codes: IEA electronic annotation; ISS sequence or structural similarity

Genes annotated directly (1):
- EPHA4 (EPH receptor A4): enables, IEA; ISS
